SETDB1 (part 2 of 4)
Homo sapiens, Harmonizome dataset ENCODE Transcription Factor Targets

SET domain, bifurcated 1. This gene encodes a histone methyltransferase which regulates histone methylation, gene silencing, and transcriptional repression. This gene has been identified as a target for treatment in Huntington Disease, given that gene silencing and transcription dysfunction likely play a role in the disease pathogenesis. Alternatively spliced transcript variants of this gene have been described.[provided by RefSeq, Jun 2011] (NCBI Entrez Gene Database, 9869)

Link: http://www.ncbi.nlm.nih.gov/gene/9869
Set type: transcription factor
Association: target gene-transcription factor associations by binding of transcription factor near transcription start site of gene
Measurement: transcription factor DNA-binding by ChIP-seq

Genes, continued:
EXD1, EXD2, EXO1, EXO5, EXOC1, EXOC2, EXOC3, EXOC3-AS1, EXOC5, EXOC7, EXOC8, EXOSC1, EXOSC10, EXOSC3, EXOSC4, EXOSC5, EXOSC6, EXOSC7, EXOSC8, EXOSC9, EXPH5, EXT2, EXTL1, EXTL2, EYA3,
EZH1, EZH2, EZR, F11R, F2RL3, F5, F8, FA2H, FAABTP, FAAH, FAAH2, FAAP24, FABP5P3, FABP6, FADS3, FAF1, FAF2, FAHD2A, FAIM2, FAM110A, FAM111A, FAM111B, FAM114A2, FAM117A, FAM117B,
FAM120AOS, FAM120B, FAM124B, FAM131A, FAM133B, FAM135A, FAM13A, FAM13B, FAM149A, FAM149B1, FAM151B, FAM153CP, FAM156A, FAM161A, FAM161B, FAM162A, FAM163A, FAM168A, FAM168B, FAM171A1, FAM174A, FAM174B, FAM177A1, FAM180B, FAM181A,
FAM184A, FAM185A, FAM193B, FAM199X, FAM201A, FAM216A, FAM217B, FAM219A, FAM219B, FAM220A, FAM221A, FAM222B, FAM227B, FAM229B, FAM234A, FAM241A, FAM24B, FAM24B-CUZD1, FAM32A, FAM3B, FAM3C, FAM43A, FAM50B, FAM53A, FAM53B,
FAM76A, FAM76B, FAM86EP, FAM89B, FAM8A1, FAM91A1, FAN1, FANCA, FANCB, FANCC, FANCD2, FANCE, FANCF, FANCG, FANCI, FANCL, FANCM, FANK1, FAR1, FARS2, FARSA, FARSB, FAS, FAS-AS1, FASN,
FASTKD1, FASTKD2, FASTKD3, FASTKD4, FASTKD5, FAU, FAXDC2, FBF1, FBL, FBP1, FBXL12, FBXL13, FBXL15, FBXL17, FBXL18, FBXL19, FBXL19-AS1, FBXL4, FBXL5, FBXL6, FBXL8, FBXL9P, FBXO11, FBXO15, FBXO17,
FBXO21, FBXO22, FBXO27, FBXO28, FBXO30, FBXO31, FBXO32, FBXO33, FBXO34, FBXO38, FBXO4, FBXO42, FBXO45, FBXO46, FBXO47, FBXO48, FBXO5, FBXO7, FBXO8, FBXO9, FBXW11, FBXW4, FBXW8, FBXW9, FCHO1,
FCHO2, FCN1, FCRLA, FCRLB, FCSK, FDFT1, FDPS, FDX1, FDX2, FDXACB1, FEM1A, FEM1B, FEM1C, FER, FERMT3, FERRY3, FGD2, FGD3, FGD6, FGF11, FGF14-IT1, FGF18, FGF5, FGFBP3, FGFR1OP2,
FGGY, FGL1, FH, FHAD1, FHIP1A, FHIP1B, FHIP2A, FHIP2B, FHIT, FHL2, FHOD1, FIBCD1, FIBP, FIG4, FIGLA, FIGNL1, FIP1L1, FIRRM, FITM2, FJX1, FKBP10, FKBP14, FKBP15, FKBP1A, FKBP1A-SDCBP2,
FKBP3, FKBP5, FKBP7, FKBP8, FKBP9, FKBPL, FKTN, FLAD1, FLCN, FLJ13224, FLJ21408, FLJ30679, FLJ36000, FLJ36777, FLJ37035, FLJ41941, FLJ42351, FLJ45079, FLNB, FLRT2, FLT3, FLVCR1, FLVCR1-DT, FLYWCH1, FLYWCH2,
FMC1, FMNL3, FN1, FN3K, FNBP1, FNBP4, FNDC3A, FNDC3B, FNDC4, FNIP1, FNIP2, FNTA, FNTB, FOS, FOSL1, FOXA1, FOXA3, FOXB2, FOXD2, FOXD3, FOXG1, FOXH1, FOXJ2, FOXJ3, FOXK1,
FOXK2, FOXL2, FOXL2NB, FOXM1, FOXN2, FOXN3, FOXO3, FOXP4, FOXRED1, FOXRED2, FPGT, FPGT-TNNI3K, FRA10AC1, FREM2, FREM3, FRG1, FRG1BP, FRMD3, FRS3, FRYL, FSAF1, FSCN1, FSD1L, FSIP1, FSTL5,
FTCD, FTO, FTSJ1, FTSJ3, FTX, FUBP1, FUCA1, FUCA2, FUNDC1, FUNDC2, FURIN, FUS, FUT2BP, FUT4, FUT6, FXR2, FXYD6, FXYD6-FXYD2, FXYD7, FYRD1, FYTTD1, FZD1, FZD2, FZD5, FZD8,
FZD9, FZR1, G0S2, G2E3, G3BP1, G3BP2, G6PC2, G6PD, GAA, GAB2, GAB3, GAB4, GABARAP, GABARAPL1, GABARAPL2, GABARAPL3, GABPA, GABPB1, GABPB1-IT1, GABPB2, GABRQ, GAD2, GADD45A, GADD45B, GADD45GIP1,
GAK, GALE, GALK2, GALM, GALNT11, GALNT4, GALNT5, GALNT6, GALNT7, GALNTL5, GALNTL6, GALP, GAN, GANAB, GANC, GAPDH, GAPVD1, GAR1, GAREM1, GARIN2, GARIN5A, GARS1, GAS2L3, GAS5, GASK1A,
GATA6, GATAD1, GATAD2A, GATAD2B, GATC, GATD3, GBA1, GBA1LP, GBE1, GBF1, GBX2, GCA, GCAT, GCC1, GCC2, GCDH, GCFC2, GCH1, GCHFR, GCLC, GCLM, GCN1, GCNT2, GCOM1, GCSH,
GDAP1, GDAP2, GDE1, GDF15, GDF9, GDI1, GDI2, GDNF, GDPD1, GDPD2, GDPD3, GEMIN2, GEMIN5, GEMIN6, GEMIN7, GEMIN8, GEMIN8P4, GET1, GET3, GFAP, GFER, GFI1B, GFM1, GFM2, GFOD1,
GFPT1, GFPT2, GFRA1, GFRA3, GFUS, GGA1, GGA2, GGACT, GGCT, GGCX, GGH, GGNBP2, GGPS1, GGTA1P, GHITM, GID4, GIGYF2, GIMAP1, GIMAP1-GIMAP5, GIMAP4, GIMAP5, GIMAP7, GIN1, GINS3, GIP,
GIPC1, GIPR, GIT1, GIT2, GJB5, GJB7, GJC2, GJD2, GJD4, GK, GK5, GLA, GLB1, GLB1L2, GLCCI1, GLG1, GLI1, GLIPR1L2, GLMN, GLO1, GLOD4, GLRX, GLRX2, GLS, GLS2,
GLT8D1, GLTP, GLTPD2, GLYATL1, GLYR1, GMCL1, GMDS, GMEB2, GMFB, GMNN, GMPR, GMPS, GNA12, GNA13, GNB1L, GNB4, GNB5, GNG10, GNG12, GNG3, GNG5, GNG8, GNL2, GNL3, GNL3L,
GNPAT, GNPDA1, GNPDA2, GNPNAT1, GNRH2, GNRHR2, GNS, GOLGA1, GOLGA2, GOLGA3, GOLGA4, GOLGA5, GOLGA7, GOLGA8B, GOLGB1, GOLIM4, GOLM2, GOLPH3, GOLPH3L, GOLT1B, GON4L, GON7, GOPC, GORAB, GORASP2,
GOSR1, GOSR2, GOT1, GOT2, GP1BB, GP6, GPAA1, GPALPP1, GPAM, GPAT3, GPAT4, GPATCH1, GPATCH11, GPATCH2, GPATCH3, GPATCH8, GPBAR1, GPBP1, GPBP1L1, GPC2, GPC5, GPC6, GPCPD1, GPD1L, GPHN,
GPM6A, GPN3, GPR107, GPR108, GPR119, GPR137C, GPR153, GPR155, GPR176, GPR180, GPR19, GPR37, GPR50, GPR61, GPRC5C, GPSM2, GPT2, GPX1, GPX4, GPX6, GPX7, GPX8, GRAMD1A, GRB2, GREM2,
GRHL1, GRIK1, GRIN3B, GRIP2, GRIPAP1, GRK4, GRK5, GRK6, GRM1, GRPEL2, GRSF1, GSDMB, GSDMD, GSE1, GSK3A, GSK3B, GSPT1, GSPT2, GSR, GSS, GSTA4, GSTCD, GSTK1, GSTO1, GSTP1,
GSTT1, GTF2A1, GTF2A2, GTF2B, GTF2E1, GTF2E2, GTF2F1, GTF2F2, GTF2H1, GTF2H3, GTF2H5, GTF2I, GTF2IRD1, GTF3A, GTF3C1, GTF3C2, GTF3C3, GTF3C4, GTF3C5, GTF3C6, GTPBP10, GTPBP2, GTPBP3, GTPBP4, GTPBP8,
GTSE1, GTSE1-DT, GTSF1, GTSF1L, GUCD1, GUCY1B1, GUF1, GUK1, GULP1, GUSB, GUSBP1, GUSBP11, GUSBP2, GXYLT1, GYPC, GYS1, GZMM, H1-0, H1-10, H1-10-AS1, H1-2, H1-4, H1-5, H2AC11, H2AC12,
H2AC13, H2AC14, H2AC15, H2AC16, H2AC17, H2AC20, H2AC21, H2AC25, H2AC4, H2AC6, H2AC7, H2AC8, H2AX, H2AZ1, H2AZ2, H2BC10, H2BC11, H2BC12, H2BC13, H2BC14, H2BC15, H2BC17, H2BC21, H2BC26, H2BC4,
H2BC5, H2BC7, H2BC8, H3-3A, H3-3B, H3C1, H3C10, H3C12, H3C2, H3C4, H3C6, H3C8, H3P6, H4C1, H4C12, H4C2, H4C3, H4C4, H4C5, H4C8, H4C9, H6PD, HABP2, HABP4, HACD1,
HACD3, HACE1, HACL1, HACL2, HADHA, HADHB, HAMP, HAND2, HAND2-AS1, HAPSTR1, HARBI1, HARS1, HARS2, HAS2, HAS2-AS1, HASPIN, HAT1, HAUS1, HAUS2, HAUS3, HAUS4, HAUS5, HAUS6, HAUS8, HAX1,
HBP1, HBQ1, HBS1L, HBZ, HCAR1, HCCAT5, HCCS, HCFC2, HCG11, HCG18, HCG25, HCG26, HCN3, HCST, HDAC1, HDAC10, HDAC11, HDAC2, HDAC4, HDDC2, HDDC3, HDGFL2, HDGFL3, HDHD5-AS1, HDIP1,
HDLBP, HEATR1, HEATR3, HEATR5A, HEATR5B, HEATR6, HEBP2, HECA, HECTD1, HECTD2, HECTD3, HELB, HELQ, HELT, HELZ, HELZ2, HEMK1, HEMK2, HEPH, HEPHL1, HERC1, HERC3, HERC4, HERC5, HERPUD1,
HERPUD2, HES1, HES3, HES4, HES6, HEXA, HEXA-AS1, HEXB, HEXIM1, HEXIM2, HEY1, HEY2, HFE, HFM1, HGSNAT, HHIPL2, HIBADH, HIBCH, HIF1A, HIF1AN, HIGD1A, HIGD1B, HIGD2A, HIGD2B, HIKESHI,
HILPDA, HINT1, HINT2, HINT3, HIP1, HIPK1, HIPK2, HIPK3, HIRA, HIVEP1, HIVEP2, HJURP, HLA-E, HLCS, HLF, HLTF, HM13, HMBOX1, HMCN1, HMG20A, HMG20B, HMGA1, HMGA2, HMGB2, HMGB3P1,
HMGCL, HMGCR, HMGCS1, HMGN1, HMGN3, HMGN4, HMGXB3, HMGXB4, HMMR, HMOX2, HMX3, HNMT, HNRNPA0, HNRNPA1, HNRNPA1P10, HNRNPA2B1, HNRNPA3, HNRNPC, HNRNPD, HNRNPDL, HNRNPF, HNRNPH2, HNRNPH3, HNRNPK, HNRNPL,
HNRNPM, HNRNPR, HNRNPU, HNRNPUL1, HNRNPUL2, HNRNPUL2-BSCL2, HOGA1, HOMER1, HOMEZ, HOOK2, HOOK3, HOXB13, HOXB2, HOXC10, HOXC13, HOXC9, HOXD3, HOXD8, HP1BP3, HPCAL1, HPD, HPF1, HPS1, HPS3, HPS4,
HPS5, HPS6, HPX, HRAS, HRH4, HRK, HROB, HS2ST1, HS3ST3A1, HS3ST3B1, HSBP1, HSBP1L1, HSCB, HSD11B1L, HSD17B10, HSD17B11, HSD17B12, HSD17B2, HSD17B4, HSD3B7, HSDL1, HSDL2, HSF1, HSF2, HSF2BP,
HSP90AA1, HSP90B1, HSPA13, HSPA14, HSPA1L, HSPA2, HSPA4, HSPA4L, HSPA5, HSPA8, HSPA9, HSPB1, HSPB6, HSPB7, HSPBAP1, HSPBP1, HSPD1, HSPE1, HSPE1-MOB4, HSPH1, HTATIP2, HTATSF1, HTR1D, HTR3C, HTRA2,
HUNK, HUS1, HUWE1, HYAL3, HYCC1, HYCC2, HYI, HYKK, HYMAI, HYPK, IARS1, IARS2, IBA57, IBTK, ICAM1, ICAM4, ICAM5, ICE1, ICE2, ICOSLG, ID1, ID2B, ID3, IDE, IDH1,
IDI1, IDNK, IDUA, IER2, IER3IP1, IER5, IER5L, IFI16, IFI27L1, IFI27L2, IFI30, IFI6, IFIH1, IFIT2, IFIT3, IFIT5, IFITM1, IFNAR1, IFNGR1, IFNGR2, IFRD1, IFRD2, IFT122, IFT140, IFT172,
IFT20, IFT22, IFT25, IFT46, IFT52, IFT56, IFT57, IFT70A, IFT70B, IFT74, IFT80, IFT88, IFTAP, IGBP1, IGF1, IGF1R, IGF2BP1, IGF2BP2, IGF2BP3, IGF2R, IGFL4, IGFN1, IGHMBP2, IGSF1, IGSF3,
IGSF6, IK, IKBIP, IKBKE, IKZF1, IKZF3, IKZF4, IKZF5, IL10RB, IL12A, IL13RA1, IL15RA, IL17RA, IL17RB, IL18, IL1B, IL1R2, IL20, IL27RA, IL31, IL32, IL36B, IL4I1, IL4R, IL5RA,
IL6R, IL6ST, ILF2, ILF3, ILK, ILKAP, ILRUN, IMMP1L, IMMT, IMP3, IMP4, IMPA1, IMPA2, IMPACT, INAFM1, INCENP, ING1, ING2, ING3, ING4, ING5, INHA, INHBC, INHBE, INIP,
INO80, INO80B, INO80B-WBP1, INO80C, INPP5A, INPP5B, INPP5D, INPP5F, INPP5J, INPP5K, INSIG1, INSIG2, INSL4, INSM2, INTS1, INTS10, INTS12, INTS13, INTS14, INTS15, INTS2, INTS3, INTS4, INTS5, INTS6,
INTS6L, INTS7, INTS8, INTS9, INVS, IP6K1, IP6K2, IPCEF1, IPMK, IPO11, IPO13, IPO4, IPO7, IQCB1, IQCF1, IQCH, IQCN, IQGAP1, IQGAP2, IQSEC2, IRAG1-AS1, IRAG2, IRAK4, IREB2, IRF2,
IRF2BP1, IRF2BP2, IRF2BPL, IRF5, IRF6, IRF9, IRGQ, IRS1, IRX5, ISCA1, ISG15, ISG20, ISG20L2, ISL2, ISOC1, IST1, ISY1, ISY1-RAB43, ISYNA1, ITCH, ITFG1, ITFG2, ITGA9, ITGAX, ITGB1,
ITGB1BP1, ITGB1BP2, ITGB3, ITGB3BP, ITGB4, ITGB7, ITGB8, ITIH6, ITM2A, ITM2B, ITPA, ITPKC, ITPR1, ITPR2, ITPRID2, ITPRIP, ITSN2, IVNS1ABP, IWS1, JADE1, JAGN1, JAK1, JAK2, JAM2, JARID2,
JDP2, JKAMP, JMJD1C, JMJD4, JMJD6, JMJD8, JMY, JOSD1, JOSD2, JPH2, JPT1, JPX, JRK, JRKL, JTB, JUN, JUNB, JUND, KANK1, KANK2, KANSL1L, KANSL2, KANSL3, KARS1, KAT2B,
KAT5, KAT6A, KAT6B, KAT7, KAT8, KATNA1, KATNAL1, KATNBL1, KATNIP, KAZALD1, KBTBD2, KBTBD3, KBTBD4, KBTBD6, KBTBD7, KCNA3, KCNA7, KCNAB2, KCNE2, KCNG2, KCNG3, KCNH1, KCNH4, KCNH8, KCNJ18,
KCNJ3, KCNJ5-AS1, KCNK10, KCNK16, KCNK2, KCNN1, KCNQ1, KCNQ1OT1, KCNQ5, KCNS2, KCNT2, KCP, KCTD11, KCTD12, KCTD13, KCTD16, KCTD19, KCTD2, KCTD20, KCTD3, KCTD5, KCTD9, KDELR1, KDF1, KDM1A,
KDM1B, KDM2A, KDM2B, KDM3A, KDM3B, KDM4A, KDM4C, KDM4D, KDM5A, KDM5B, KDM5C, KDM6A, KDM6B, KDM7A, KDM8, KDSR, KEAP1, KHDC1, KHDC1L, KHDC4, KHDRBS1, KHSRP, KIAA0319, KIAA0408, KIAA0513,
KIAA0586, KIAA0753, KIAA0825, KIAA1143, KIAA1191, KIAA1328, KIAA1586, KIAA2013, KICS2, KIF11, KIF13A, KIF14, KIF15, KIF16B, KIF18A, KIF18B, KIF1B, KIF20A, KIF20B, KIF21A, KIF22, KIF23, KIF24, KIF25, KIF26A,
KIF2A, KIF2C, KIF3A, KIF3C, KIF5A, KIF5B, KIF5C, KIFAP3, KIFC3, KIN, KISS1, KISS1R, KIT, KLC1, KLC4, KLF1, KLF10, KLF11, KLF17, KLF4, KLF5, KLF9, KLHDC1, KLHDC10, KLHDC2,
KLHDC4, KLHDC8B, KLHDC9, KLHL11, KLHL12, KLHL15, KLHL17, KLHL2, KLHL20, KLHL22, KLHL24, KLHL27, KLHL28, KLHL38, KLHL41, KLHL5, KLHL7, KLHL8, KLHL9, KLKB1, KLKP1, KLLN, KLRC1, KMT2A, KMT2C,
KMT2D, KMT2E, KMT5A, KNL1, KNTC1, KPNA2, KPNA3, KPNA4, KPNA5, KPNA6, KPNB1, KRABD3, KRAS, KRCC1, KRI1, KRIT1, KRR1, KRT18, KRT19, KRT32, KRT36, KRT5, KRT7, KRT71, KRT8,
KRTAP10-11, KRTAP10-3, KRTAP10-5, KRTAP10-6, KRTAP10-8, KRTAP11-1, KRTAP12-3, KRTAP12-4, KRTAP13-3, KRTAP19-1, KRTAP19-2, KRTAP19-4, KRTAP4-6, KRTAP5-10, KRTAP6-1, KRTAP6-3, KRTAP7-1, KRTCAP2, KRTCAP3, KTI12, KTN1, KTN1-AS1, KXD1, KYAT3, L2HGDH,
L3HYPDH, LACTB2, LAGE3, LAMB1, LAMB2, LAMP1, LAMP2, LAMTOR1, LAMTOR2, LANCL2, LAP3, LAPTM4A, LAPTM4B, LAPTM5, LARP1B, LARP4, LARP7, LARS1, LARS2, LAS1L, LASP1, LAT, LATS1, LAYN, LBR,
LBX2, LCA5, LCA5L, LCAT, LCLAT1, LCMT1, LCMT2, LCORL, LCP1, LDAF1, LDAH, LDHA, LDHB, LDLR, LDLRAD2, LEAP2, LEF1, LEKR1, LEMD3, LENG1, LEO1, LEP, LEPR, LEPROT, LEPROTL1,
LETM1, LETM2, LETMD1, LGALS1, LGALS8-AS1, LHB, LHFPL4, LIAS, LIAT1, LIG1, LIG3, LIG4, LILRB2, LIMA1, LIMD1, LIME1, LIMK2, LIMS1, LIN52, LIN54, LIN7B, LIN7C, LIN9, LINC00029, LINC00051,
LINC00112, LINC00235, LINC00240, LINC00265, LINC00272, LINC00273, LINC00293, LINC00299, LINC00303, LINC00319, LINC00324, LINC00339, LINC00410, LINC00467, LINC00470, LINC00471, LINC00472, LINC00475, LINC00479, LINC00526, LINC00574, LINC00596, LINC00612, LINC00652, LINC00696,
LINC01011, LINC01121, LINC01194, LINC01465, LINC01548, LINC01559, LINC01599, LINC01816, LINC02716, LINC02817, LINC02897, LINGO1, LINS1, LIPT1, LIPT2, LMAN2, LMBR1, LMBR1L, LMBRD2, LMCD1, LMF2, LMLN, LMNB1, LMO2, LMOD1,
LMTK2, LMTK3, LNP1, LNPEP, LNPK, LNX1, LNX2, LOC100128076, LOC100128164, LOC100128398, LOC100128682, LOC100129034, LOC100129361, LOC100129518, LOC100129617, LOC100130093, LOC100130238, LOC100130298, LOC100130357, LOC100130417, LOC100130451, LOC100130691, LOC100130880, LOC100130950, LOC100131289,
LOC100131347, LOC100131496, LOC100131564, LOC100131635, LOC100131691, LOC100132352, LOC100132356, LOC100132891, LOC100133286, LOC100133315, LOC100134868, LOC100268168, LOC100270746, LOC100270804, LOC100271832, LOC100287010, LOC100287015, LOC100287036, LOC100287042, LOC100287944, LOC100288069, LOC100288181, LOC100288814, LOC100288846, LOC100289230,
LOC100289361, LOC100289495, LOC100289511, LOC100289561, LOC100379224, LOC100499484, LOC100499489, LOC100505549, LOC100505622, LOC100505666, LOC100505715, LOC100505795, LOC100506023, LOC100506083, LOC100506178, LOC100506207, LOC100506321, LOC100506474, LOC100506688, LOC100506713, LOC100506730, LOC100506746, LOC100506801, LOC100506804, LOC100506844,
LOC100507053, LOC100507217, LOC100507250, LOC100507373, LOC100507377, LOC100507462, LOC100507501, LOC100507557, LOC100507564, LOC100507634, LOC100533997, LOC100630918, LOC100630923, LOC113230, LOC143666, LOC145783, LOC148696, LOC150776, LOC153684, LOC155060, LOC253573, LOC256880, LOC257396, LOC283332, LOC283693,
LOC283922, LOC284023, LOC284344, LOC284578, LOC284632, LOC284648, LOC284661, LOC285074, LOC285593, LOC285629, LOC286059, LOC286114, LOC286190, LOC286367, LOC339568, LOC339803, LOC339807, LOC344967, LOC374443, LOC389247, LOC389332, LOC391322, LOC399815, LOC401177, LOC401320,
LOC440028, LOC440173, LOC440600, LOC440700, LOC441666, LOC554206, LOC642236, LOC642852, LOC643339, LOC643770, LOC644554, LOC644656, LOC644961, LOC645513, LOC646626, LOC646862, LOC647323, LOC648691, LOC648987, LOC652276, LOC653160, LOC653486, LOC727896, LOC728730, LOC728739,
LOC728752, LOC728819, LOC729506, LOC729609, LOC81691, LOC90246, LOC93622, LOH12CR2, LONP1, LONP2, LONRF1, LONRF2, LOXL2, LOXL3, LOXL4, LPAL2, LPAR1, LPAR5, LPCAT4, LPGAT1, LPIN3, LPP, LPP-AS2, LPXN, LRBA,
LRCH1, LRCH3, LRFN3, LRG1, LRIF1, LRIG2, LRP10, LRP12, LRP6, LRPPRC, LRR1, LRRC10, LRRC10B, LRRC14, LRRC25, LRRC27, LRRC28, LRRC30, LRRC34, LRRC36, LRRC37A3, LRRC40, LRRC41, LRRC42, LRRC4C,
LRRC55, LRRC56, LRRC57, LRRC58, LRRC59, LRRC61, LRRC8B, LRRC8C, LRRC8C-DT, LRRC8D, LRRC8E, LRRCC1, LRRIQ1, LRRIQ3, LRRN4CL, LSG1, LSM1, LSM10, LSM11, LSM14A, LSM4, LSM6, LSM7, LSR, LTA4H,
LTAP1, LTN1, LTO1, LTV1, LUC7L, LUC7L2, LUC7L3, LURAP1L, LUZP1, LUZP6, LY6K, LY6S-AS1, LYAR, LYL1, LYN, LYPD6B, LYPLA1, LYPLAL1, LYRM2, LYRM4, LYRM7, LYSET, LYSMD1, LYSMD3, LYZL2,
LZIC, LZTFL1, LZTR1, LZTS2, LZTS3, M6PR, MAB21L2, MAB21L3, MACF1, MACIR, MACROD2, MACROD2-AS1, MACROH2A1, MAD2L1, MAD2L1BP, MAD2L2, MADD, MAF, MAG, MAGEA10, MAGEA12, MAGEB2, MAGED1, MAGED2, MAGEF1,
MAGEH1, MAGI3, MAGOH, MAGT1, MAIP1, MAK, MAK16, MALSU1, MAML1, MAML3, MAMLD1, MAMSTR, MAN1A1, MAN1A2, MAN2A1, MAN2B1, MAN2B2, MANBA, MANEA, MAP10, MAP1B, MAP1LC3B, MAP1LC3B2, MAP1LC3C, MAP1S,
MAP2K1, MAP2K5, MAP2K7, MAP3K1, MAP3K11, MAP3K12, MAP3K13, MAP3K14, MAP3K3, MAP3K5, MAP3K7, MAP3K8, MAP4, MAP4K1, MAP4K3, MAP4K4, MAP4K5, MAP7, MAP7D2, MAP9, MAPDA, MAPK1, MAPK14, MAPK1IP1L, MAPK6,
MAPK7, MAPK8IP3, MAPK9, MAPKAP1, MAPKAPK5, MAPKAPK5-AS1, MAPKBP1, MAPRE2, MAPT, MARCHF3, MARCHF5, MARCHF6, MARCHF7, MARCHF8, MARF1, MARK3, MARS1, MARS2, MAST1, MAST2, MAST4, MASTL, MAT1A, MAT2A, MATCAP1,
MATCAP2, MATR3, MAU2, MAVS, MAX, MAZ, MBD1, MBD2, MBD3, MBD4, MBD5, MBD6, MBIP, MBLAC1, MBLAC2, MBOAT2, MBOAT7, MBTD1, MBTPS1, MCAT, MCC, MCCC1, MCCC2, MCCD1, MCEE,
MCIDAS, MCL1, MCM10, MCM3, MCM3AP, MCM4, MCM6, MCM7, MCM8, MCOLN1, MCPH1, MCTS1, MCTS2, MCU, MCUB, MCUR1, MDC1, MDH1, MDH1B, MDM2, MDM4, MDN1, MDP1, ME1, MEAF6,
MEAK7, MECR, MED13, MED14, MED17, MED18, MED19, MED20, MED21, MED23, MED25, MED26, MED27, MED28, MED29, MED30, MED31, MED4, MED7, MED9, MEG3, MEGF10, MEGF8, MEI1, MEIG1,
MEIOC, MEIS2, MEIS3, MELTF, MELTF-AS1, MEMO1, MEN1, MEPCE, MESD, MESTIT1, MET, METAP1, METAP2, METTL1, METTL13, METTL14, METTL15, METTL16, METTL17, METTL18, METTL21A, METTL22, METTL23, METTL25, METTL25B,
METTL26, METTL2A, METTL2B, METTL3, METTL4, METTL5, METTL6, METTL8, METTL9, MEX3B, MEX3C, MFAP1, MFAP3, MFAP3L, MFGE8, MFHAS1, MFN1, MFSD1, MFSD11, MFSD12, MFSD2A, MFSD2B, MFSD8, MGA, MGARP,
MGAT2, MGAT4A, MGC12916, MGC72080, MGME1, MGST2, MGST3, MIA2, MIA3, MIAT, MIB1, MICAL2, MICALL1, MICOS10, MICOS10-NBL1, MICOS13, MICU1, MICU2, MIDEAS, MIDN, MIER1, MIER2, MIF, MIF4GD, MIGA1,
MIMS1, MIMS2, MINDY2, MINDY3, MINK1, MINPP1, MIP, MIPEP, MIPOL1, MIR105-2, MIR106B, MIR10A, MIR1181, MIR1203, MIR1204, MIR1205, MIR1207, MIR1224, MIR1226, MIR1231, MIR1236, MIR1247, MIR1260A, MIR1272, MIR1281,
MIR1282, MIR129-1, MIR129-2, MIR1324, MIR144, MIR148B, MIR153-1, MIR153-2, MIR1538, MIR1539, MIR155, MIR17, MIR17HG, MIR181A2HG, MIR181C, MIR181D, MIR18A, MIR1909, MIR193A, MIR19A, MIR19B1, MIR202, MIR20A, MIR21, MIR2117,
MIR22, MIR22HG, MIR23C, MIR25, MIR29A, MIR29B1, MIR3128, MIR3134, MIR3141, MIR3143, MIR3150A, MIR3150B, MIR3151, MIR3153, MIR3157, MIR3158-1, MIR3158-2, MIR3165, MIR3175, MIR3180-5, MIR3184, MIR3188, MIR3189, MIR3190, MIR3191,
MIR3193, MIR3196, MIR320B1, MIR320C2, MIR345, MIR3610, MIR3614, MIR3615, MIR3620, MIR3648-1, MIR3650, MIR3651, MIR3652, MIR3654, MIR3655, MIR3656, MIR3661, MIR3677, MIR3678, MIR3684, MIR3687-1, MIR3688-1, MIR3688-2, MIR374A, MIR3912,
MIR3913-1, MIR3913-2, MIR3928, MIR3939, MIR423, MIR424, MIR4256, MIR4258, MIR4263, MIR4273, MIR4289, MIR4290, MIR4291, MIR4309, MIR4313, MIR4323, MIR4420, MIR4422, MIR4434, MIR4441, MIR4442, MIR4449, MIR4460, MIR4461, MIR4469,
MIR4470, MIR4472-2, MIR4479, MIR4488, MIR4492, MIR4505, MIR4510, MIR4514, MIR4515, MIR4519, MIR451A, MIR451B, MIR4521, MIR4523, MIR4530, MIR4536-1, MIR4638, MIR4645, MIR4647, MIR4649, MIR4651, MIR4659A, MIR4659B, MIR4666A, MIR4672,
MIR4674, MIR4678, MIR4683, MIR4687, MIR4706, MIR4707, MIR4715, MIR4716, MIR4722, MIR4727, MIR4732, MIR4733, MIR4737, MIR4738, MIR4741, MIR4745, MIR4750, MIR4752, MIR4754, MIR4757, MIR4758, MIR4767, MIR4776-1, MIR4776-2, MIR4781,
MIR4783, MIR4784, MIR4792, MIR4795, MIR4800, MIR484, MIR487A, MIR545, MIR548F2, MIR548W, MIR561, MIR564, MIR570, MIR589, MIR622, MIR632, MIR636, MIR638, MIR639, MIR648, MIR655, MIR658, MIR659, MIR663A, MIR663B
